# Hyperpigmented nevi

Organism: Homo sapiens
Source: Human Phenotype Ontology gene annotations

Genes with this phenotype in their diseases (3):
- RBM28 (RNA binding motif protein 28): ANE syndrome (ORPHA:157954, frequent)
- OCA2 (OCA2 melanosomal transmembrane protein): Oculocutaneous albinism type 2 (ORPHA:79432, very rare)
- MC1R (melanocortin 1 receptor): Oculocutaneous albinism type 2 (ORPHA:79432, very rare)

Genes in whose patients this phenotype was looked for and not seen (4):
- BRAF (B-Raf proto-oncogene, serine/threonine kinase): cardiofaciocutaneous syndrome 1 (OMIM:115150, 0/1)
- KRAS (KRas proto-oncogene, GTPase): cardiofaciocutaneous syndrome 1 (OMIM:115150, 0/1)
- MAP2K1 (mitogen-activated protein kinase kinase 1): cardiofaciocutaneous syndrome 1 (OMIM:115150, 0/1)
- MAP2K2 (mitogen-activated protein kinase kinase 2): cardiofaciocutaneous syndrome 1 (OMIM:115150, 0/1)

Identifier: HP:0007481
Parent terms: is a Melanocytic nevus
